Organism: Homo sapiens
Source: Human Reference Atlas ASCT+B tables
Organ: large intestine
References: PMID:7495755; https://doi.org/10.1093/intimm/7.9.1473

Gene markers (6):
CD4 CD2 CD5 CD7 CD3-TCR CD3

Protein markers (6):
- CD3
- CD4 (CD4 molecule)
- CD7 (CD7 molecule)
- CD2 (CD2 molecule)
- TCR alpha/beta
- CD5 (CD5 molecule)

Cell type: surface intraepithelial CD4+ lymphocyte, large intestine
Located in: lymphcyte
